RPS18P5 (Homo sapiens): relations recorded in curated interaction databases

RPS18P5 interacts with CUL5 (BioGRID) [PMID 21145461]; EWSR1 (BioGRID) [PMID 24999758].